Gene set: abnormal skeletal muscle fiber morphology
Species: Mus musculus (genes given as human orthologs)
Database: Harmonizome dataset MPO Gene-Phenotype Associations
Description: Any abnormality of the skeletal muscle cell. Muscle fibers are subdivided into two types. Type I fibers are fatigue-resistant and rich in oxidative enzymes (they stain light with the myosin ATPase reaction), and type II fibers are fast-contracting, fatigue-prone, and rich in glycolytic enzymes (these fibers stain darkly). Normal muscle tissue has a random distribution of type I and type II fibers. (Human Phenotype Ontology, HP_0004303)
Link: http://www.informatics.jax.org/searches/Phat.cgi?id=MP:0003084
Set type: phenotype
Association: gene-phenotype associations from phenotyping studies of knockout mice
Measurement: association by various assays depending on phenotype

Genes (138):
- ACADVL (acyl-CoA dehydrogenase very long chain)
- ACTA1 (actin alpha 1, skeletal muscle)
- ADIPOQ (adiponectin, C1Q and collagen domain containing)
- AFG3L2 (AFG3 like matrix AAA peptidase subunit 2)
- AGTPBP1 (ATP/GTP binding carboxypeptidase 1)
- ALS2 (alsin Rho guanine nucleotide exchange factor ALS2)
- APP (amyloid beta precursor protein)
- AR (androgen receptor)
- BAG3 (BAG cochaperone 3)
- BARX2 (BARX homeobox 2)
- BUB1B (BUB1 mitotic checkpoint serine/threonine kinase B)
- CACNA1S (calcium voltage-gated channel subunit alpha1 S)
- CACNB1 (calcium voltage-gated channel auxiliary subunit beta 1)
- CAPN3 (calpain 3)
- CASQ1 (calsequestrin 1)
- CAV1 (caveolin 1)
- CAV2 (caveolin 2)
- CAV3 (caveolin 3)
- CEBPB (CCAAT enhancer binding protein beta)
- CFL2 (cofilin 2)
- CHAT (choline O-acetyltransferase)
- CHKB (choline kinase beta)
- CHRNE (cholinergic receptor nicotinic epsilon subunit)
- CHRNG (cholinergic receptor nicotinic gamma subunit)
- CISD2 (CDGSH iron sulfur domain 2)
- COL13A1 (collagen type XIII alpha 1 chain)
- COL6A1 (collagen type VI alpha 1 chain)
- COL6A3 (collagen type VI alpha 3 chain)
- COMP (cartilage oligomeric matrix protein)
- CRYAB (crystallin alpha B)
- CSRP3 (cysteine and glycine rich protein 3)
- CTH (cystathionine gamma-lyase)
- DAG1 (dystroglycan 1)
- DES (desmin)
- DMD (dystrophin)
- DMPK (DM1 protein kinase)
- DNM2 (dynamin 2)
- DOCK1 (dedicator of cytokinesis 1)
- DST (dystonin)
- DUSP1 (dual specificity phosphatase 1)
- DYSF (dysferlin)
- EMD (emerin)
- EP300 (EP300 lysine acetyltransferase)
- EPG5 (ectopic P-granules 5 autophagy tethering factor)
- FBN1 (fibrillin 1)
- FBN2 (fibrillin 2)
- FKRP (fukutin related protein)
- FLNC (filamin C)
- FOXN1 (forkhead box N1)
- FST (follistatin)
- FZD4 (frizzled class receptor 4)
- GAA (alpha glucosidase)
- GARS1 (glycyl-tRNA synthetase 1)
- H6PD (hexose-6-phosphate dehydrogenase/glucose 1-dehydrogenase)
- HSPD1 (heat shock protein family D (Hsp60) member 1)
- HSPG2 (heparan sulfate proteoglycan 2)
- IGHMBP2 (immunoglobulin mu DNA binding protein 2)
- IL6 (interleukin 6)
- ILF3 (interleukin enhancer binding factor 3)
- ITGA7 (integrin subunit alpha 7)
- ITGB1 (integrin subunit beta 1)
- JPH1 (junctophilin 1)
- LAMA2 (laminin subunit alpha 2)
- LAMC1 (laminin subunit gamma 1)
- LARGE1 (LARGE xylosyl- and glucuronyltransferase 1)
- LDB3 (LIM domain binding 3)
- LEP (leptin)
- LMNA (lamin A/C)
- LMO7 (LIM domain 7)
- LTN1 (listerin E3 ubiquitin protein ligase 1)
- MAML1 (mastermind like transcriptional coactivator 1)
- MBNL1 (muscleblind like splicing regulator 1)
- MBNL2 (muscleblind like splicing regulator 2)
- MBNL3 (muscleblind like splicing regulator 3)
- MEG3 (maternally expressed 3)
- MEOX2 (mesenchyme homeobox 2)
- MMP14 (matrix metallopeptidase 14)
- MNX1 (motor neuron and pancreas homeobox 1)
- MSTN (myostatin)
- MTM1 (myotubularin 1)
- MYF5 (myogenic factor 5)
- MYH4 (myosin heavy chain 4)
- MYOF (myoferlin)
- MYOZ1 (myozenin 1)
- MYOZ2 (myozenin 2)
- NCOA3 (nuclear receptor coactivator 3)
- NEB (nebulin)
- NFATC3 (nuclear factor of activated T cells 3)
- NR1D1 (nuclear receptor subfamily 1 group D member 1)
- NRG1 (neuregulin 1)
- OBSCN (obscurin, cytoskeletal calmodulin and titin-interacting RhoGEF)
- PARL (presenilin associated rhomboid like)
- PAX7 (paired box 7)
- PFKM (phosphofructokinase, muscle)
- PIK3R1 (phosphoinositide-3-kinase regulatory subunit 1)
- PLA2G4A (phospholipase A2 group IVA)
- PLEC (plectin)
- POMGNT1 (protein O-linked mannose N-acetylglucosaminyltransferase 1 (beta 1,2-))
- PPARGC1A (PPARG coactivator 1 alpha)
- PPP3CA (protein phosphatase 3 catalytic subunit alpha)
- PPP3CB (protein phosphatase 3 catalytic subunit beta)
- PRKAB2 (protein kinase AMP-activated non-catalytic subunit beta 2)
- RER1 (retention in endoplasmic reticulum sorting receptor 1)
- RPS6KB1 (ribosomal protein S6 kinase B1)
- RYR1 (ryanodine receptor 1)
- SAMD4A (sterile alpha motif domain containing 4A)
- SCN4A (sodium voltage-gated channel alpha subunit 4)
- SCN8A (sodium voltage-gated channel alpha subunit 8)
- SCYL1 (SCY1 like pseudokinase 1)
- SELENON (selenoprotein N)
- SGCA (sarcoglycan alpha)
- SGCB (sarcoglycan beta)
- SGCG (sarcoglycan gamma)
- SKI (SKI proto-oncogene)
- SLC18A3 (solute carrier family 18 member A3)
- SLC6A6 (solute carrier family 6 member 6)
- SLC8A3 (solute carrier family 8 member A3)
- SMN1 (survival of motor neuron 1, telomeric)
- SOD2 (superoxide dismutase 2)
- SRPK3 (SRSF protein kinase 3)
- SYNE1 (spectrin repeat containing nuclear envelope protein 1)
- SYPL2 (synaptophysin like 2)
- TCAP (titin-cap)
- TLN2 (talin 2)
- TRDN (triadin)
- TRIM32 (tripartite motif containing 32)
- TRIM55 (tripartite motif containing 55)
- TRIM63 (tripartite motif containing 63)
- TRIM72 (tripartite motif containing 72)
- TRIO (trio Rho guanine nucleotide exchange factor)
- TTN (titin)
- TTPA (alpha tocopherol transfer protein)
- UCHL3 (ubiquitin C-terminal hydrolase L3)
- VCP (valosin containing protein)
- VEGFA (vascular endothelial growth factor A)
- VPS54 (VPS54 subunit of GARP complex)
- WASF1 (WASP family member 1)
- XK (X-linked Kx blood group antigen, Kell and VPS13A binding protein)
